Disease: retinitis pigmentosa 44
Species: Homo sapiens
Database: Alliance of Genome Resources disease annotations
Description: A retinitis pigmentosa that has material basis in mutation in the RGR gene on chromosome 10q23.
Identifier: DOID:0110394
Synonyms: RP44
Parent terms: is a retinitis pigmentosa
Evidence codes: IAGP association of genotype and phenotype

Associated genes (1):
- RGR (retinal G protein coupled receptor): implicated, IAGP
